Organism: Mus musculus
Source: Gene Ontology annotations
Aspect: biological process
Evidence codes: ISO sequence orthology; ISS sequence or structural similarity; NAS non-traceable author statement

Genes annotated directly (5):
- Cops8 (COP9 signalosome subunit 8): involved in, ISO
- Tlr1 (toll-like receptor 1): involved in, NAS PMID:12077222
- Zfp91 (zinc finger protein 91): involved in, ISS; ISO
- Tlr4 (toll-like receptor 4): involved in, NAS PMID:11490012
- Card10 (caspase recruitment domain family, member 10): involved in, ISO; ISS PMID:11259443

GO term: activation of NF-kappaB-inducing kinase activity
The stimulation of the activity of NF-kappaB-inducing kinase through phosphorylation at specific residues.
Identifier: GO:0007250
Synonyms: activation of NIK activity
Parent terms: is a activation of protein kinase activity; part of non-canonical NF-kappaB signal transduction
